Curated Gene Ontology annotations of one organism
Evidence codes: ISS sequence or structural similarity

NADH dehydrogenase (ubiquinone) activity (molecular function, GO:0008137)
- MT-ND4L (NADH-ubiquinone oxidoreductase chain 4L): enables, ISS

mitochondrial inner membrane (cellular component, GO:0005743)
- MT-ND4L: located in, ISS
- MT-CYB (Cytochrome b): located in, ISS

respiratory chain complex I (cellular component, GO:0045271)
- MT-ND4L: part of, ISS

Organism: Martes americana
